Transcription factor: PMEPA1 (prostate transmembrane protein, androgen induced 1) (part 2 of 5)
Species: Homo sapiens
Database: TFLink, small- and large-scale evidence

Targets, continued:
SEC61B, ZNF829, ABHD4, SEPTIN2, IPPK, MARVELD1, TOMM20L, H4C1, ECM1, MMP25, C5orf52, FGD6, GASK1A, TIMM17B, EPB42, CLCN1, SPO11, SPOCK2, CST8, MTERF4, CYBC1, PLA2R1, HEY2, LRRC30, RNASE13,
IRAK3, PRMT2, PSMA2, CYP26A1, PPP2R5A, CBX2, PPM1B, PCDHA4, ZSCAN9, LIPT1, ZNF831, KIAA0586, GDE1, PDHX, ATP6V0E2, ANKRD50, TMEM44, PRR5-ARHGAP8, AHSG, CFAP92, KLHL27, ZFP36L1, CRYBG3, CFAP53, LAMP2,
BTBD9, LDHD, CRIP2, KIAA0408, RBM27, PLVAP, UBE2W, ZNF77, CSTF1, ZNF586, HSPB7, RPS6KA3, ZSCAN1, ACBD6, TMEM89, IGLJ6, ZNF350, SLC9A6, CACNA1H, CCL21, TRAV26-1, ZCWPW2, CWF19L2, ANKRD24, BBOX1,
SLC66A1, RHNO1, PTPN14, ADAM11, HTR1E, DFFB, WNT9A, WFDC10A, RGS9BP, DTWD1, FBXO27, PARD6A, UCP1, CASTOR1, HSD17B11, THAP1, MAGI2, VSX2, H2AC18, CCDC33, COPE, TAFA3, HUS1B, PCDHGA9, IRAK1BP1,
NUP98, ESYT2, RGS13, NIPAL1, TOMM40, OTUB1, PRTG, EXOSC6, GNAL, CCDC9B, TMOD3, UPRT, MUC5AC, SLC39A4, DMAC2L, LOXHD1, CSPG4, SOAT1, RPLP0, TATDN1, SUSD4, TRAPPC11, TRMT10A, WARS2, GPR15LG,
IFT88, GNLY, PCDH20, OPRD1, FGF2, NECTIN4, FOXP4, BSPRY, YJEFN3, ARHGAP18, FOXK2, CFAP91, UFM1, SCAMP5, DPF2, CCDC137, LIN37, INPP5K, OR6B3, ZCRB1, PLLP, POU3F2, COL1A2, GGCX, SPRING,
TTLL4, SEC22A, EIF1B, AAR2, MAP7D1, PPP3CC, MYLK, NDUFC2-KCTD14, SPHK1, CDIN1, ARFRP1, SSC5D, CALCB, VSIR, GPRIN2, ZFP69B, TBX2, IL20, ZNF736, RANBP17, C1orf174, TMTC2, TEX53, RASAL1, EEF1E1-BLOC1S5,
MEOX2, OBI1, CD93, ABCC9, BCAN, FCHO1, LINC02961, SUSD2, FAM169A, SMAP2, DLGAP1, ATG10, PITPNB, SLF2, SMAD7, HSBP1L1, TRABD2B, C18orf21, ACVR1C, TRIM24, USP29, RYR3, MC3R, TIRAP, MMS22L,
CATSPER4, ADARB2, CHORDC1, PIGQ, OPA1, CPEB1, TCFL5, MCEE, LRCH3, TMEM135, LEP, BEND6, OSGEPL1, ZC3H4, TFAM, IGLV3-21, HAPLN4, BAG4, SECISBP2, OSGIN1, FRMD3, CXCL1, POFUT1, NDOR1, CIB2,
EIF4E3, AHI1, MACF1, PRR33, ZIC5, AFG2A, SCYL1, XCL1, TFIP11, UQCRQ, TMEM87B, NME5, COQ3, F2RL1, ATP6V1E1, IGLV3-19, GUK1, PCDHB11, AGL, KCMF1, PEPD, YWHAQ, BAHD1, DMRTA1, SHISA4,
GTPBP3, KMT5C, RPL26, STIP1, ART5, GPX4, HTT, CLK1, CSMD3, GNB2, CXorf66, PROKR2, SKIL, EHD2, KIF21B, ZBTB7C, TSPAN11, MAT2A, UGGT2, INHA, RSL1D1, NPY, SIX4, ERH, EBAG9,
FERMT1, FAM222B, PI3, PROB1, TNFRSF4, INTS1, SMC5, VPS25, MORN5, ZNF763, STK32A, PHYH, ANKRD13B, GMEB2, RSRP1, CENPF, ATP2C2, OTUD1, TP53I13, PTOV1, RRP1B, TIMM13, CNOT6, L3MBTL2, FGR,
ETFA, KIF20B, MROH2A, MRPL30, SUGP2, GOLGA7, C7orf57, DPH1, TREML1, SIGLEC1, ZFTA, VPS36, ASAH1, SMO, SNX4, CENPW, ZIC3, NAA16, FBXO4, FOXL1, ZNF852, BMI1, CTU1, SETD3, FAM120A,
CACNG7, NAA30, ZNF556, MRPL53, NHLH1, CRIPAK, LATS2, SPMIP4, NUDT15, ZNF17, DENND2D, DNAH17, PCDHGA8, UBL5, KHDC4, LINGO3, MDH1B, MEIS1, VPS35, NKAIN1, ADCY8, ACSBG2, ASB7, ACTR6, EFHC1,
PARP15, CYP4F11, IL17C, MRPL41, ATG101, SPACA9, GRXCR2, AIP, SECTM1, KATNIP, ZSCAN32, NECTIN1, COL15A1, SOWAHC, RGS5, BAMBI, TRIM6-TRIM34, LIPT2, IVL, DNAJC4, MXD4, CREBBP, ZNF641, BCL9, PRSS50,
ZNF487, STARD13, ABL1, NARS2, CYB561D2, OR10AG1, DTX3, LBX1, PLCD1, KCNQ3, HYAL2, NUP42, SUN1, MAPK8IP3, TAF12, ARAP3, METTL18, FBXL3, ENHO, ZRSR2, RBBP5, CFAP68, VIRMA, TRAPPC2L, RHOV,
HDAC8, SPACA5, GDNF, MAPK3, PRUNE2, CAPN8, PIPOX, MEOX1, PNISR, OCEL1, DORIP1, GPS2, TBC1D20, RAPH1, PHAF1, FEZF2, BIRC3, MCRIP1, DBX2, RC3H2, NME6, RORB, ANAPC5, VPS29, TUBA1C,
DHODH, IZUMO1, CDKL2, FAM237A, AMZ2, CNST, RGL3, CCDC102B, NAB2, DCAF16, NXNL2, USF1, KRTAP5-8, USP32, BAG1, SPIN1, AKTIP, CACNB1, DR1, MAP3K4, ARL4A, RHOH, GALR1, GRHL2, HGD,
DRC11, ONECUT1, RNF141, PDCL, UTP3, MPV17, KCTD14, TBL2, GRIN2C, HYOU1, ITIH4, LIN52, TMEM167B, UROD, KDM6B, IGF2BP3, SMIM8, ASB16, MAS1, FABP5, CENPBD1P, POLR1B, PACC1, PITRM1, SH3KBP1,
NDUFB2, APC2, CPEB3, EXT2, ZBED3, TM9SF4, NMBR, CCDC9, PUM1, INTS9, TTC23L, SYNCRIP, FBXO38, RNF32, USP46, KASH5, PIM1, BECN2, CCDC106, DCLRE1A, HAMP, DDX27, DENND6A, SLC51A, RPLP1,
LRCOL1, COG1, ILDR1, DEXI, AARD, RAB18, ZMYND8, CEBPD, AK4, PRKAB1, SPOUT1, ZNF418, RCC1, RPS15, SH3BP5L, GSDME, TAC3, OPHN1, MEIS2, SMIM13, PILRB, PTPRS, TTC9C, XYLT1, ATXN2,
WFIKKN1, ATP6V1E2, ZNF668, SLC26A9, C8orf48, HACL1, FSCN3, PRR5L, TCF7, BCAT2, DNAJC3, RANBP6, NTN1, RAB27A, PCSK1, HMCN2, ZNF146, TNFAIP2, ZNF343, C13orf46, L3MBTL1, TMEM184A, NPR3, NRTN, FAM114A1,
AFTPH, CEACAM1, OS9, ALDH18A1, GPR132, TMEM86B, MEST, FAM149B1, ZNF296, AIMP2, CCDC85B, GADD45B, LRRC46, AP4B1, MRPL24, DENND5A, ZNF808, PRKCZ, CLEC12B, SMIM17, SH3D19, RSPH1, DBF4, SLCO4C1, NOL11,
AGPAT5, ASCL1, CCNB1, NR2C1, BNC1, SHD, AMIGO1, NAA40, TMEM8B, RAB5A, ARHGEF37, CACNG4, PLEKHA3, ZNF674, HNRNPUL2, ZNF571, PCNX2, BDH1, CLIP1, CHD8, NEDD4L, MTFR2, EXOC5, EBF4, CUL3,
ZNF503, BMPR1B, ZNF611, TMEFF2, GATAD2B, USP51, FXYD6, UQCRH, BRD3OS, CHMP4C, ZEB2, OLFML2A, FBRS, TRIM3, PFKL, CLXN, NUP107, NDN, HSF1, MPC2, PGD, GNG4, ZFPM1, RND1, HMGB1,
CPNE3, PAIP2B, KCNN1, CNEP1R1, RGS8, GPR135, SLC30A1, RASGEF1C, CLUH, TBCC, CAPNS1, ACLY, TRDMT1, EPB41L3, MAN2C1, MON1B, SZRD1, PMEL, ROMO1, KIF18A, GCNT7, DQX1, B3GAT3, CCNF, XAF1,
NFAM1, TEFM, PCSK6, ZNF775, PGS1, PAX9, TMEM221, GNPDA1, HEYL, WTIP, SEPTIN8, RAI1, TOR1B, SMAGP, PLAGL2, ZNF277, NXPH3, KRTAP10-7, TIMM10B, KLLN, PARPBP, SMARCD3, TRAV6, CCNL1, ASIC1,
NFYC, ANKRD53, PRUNE1, SLC71A1, SH2D2A, GPRC5B, SEC62, MFAP2, INO80B, PPA2, MANBAL, SOCS2, NELFA, MRPL37, DIRAS2, SLC49A4, COBLL1, SLC35G6, TFF2, ZNF570, SPDYC, GALNT12, NCK2, NNAT, SH3RF2,
QPCTL, B4GALNT2, PLA2G6, TBKBP1, ARG2, TRAF6, NLRP1, PAFAH2, PRAF2, GPR37, ZNF138, PURA, MMAA, KIAA0513, DLGAP3, PHTF2, TMEM259, SLC12A4, RNASEH2B, TATDN3, KLF14, UPK1A, SLC22A13, VGLL2, TIPE1,
CACNB2, TRIM56, RELA, SFT2D3, COQ10B, FBXL22, TSR1, HAS1, F7, TBX18, PKNOX1, RXFP1, UBFD1, ITGA3, TMPRSS6, KHNYN, TMC8, MYBBP1A, GCSH, SLC46A3, FBXO17, PPP1R16A, TTK, TMEM205, C3orf80,
LSM10, BATF, NEMP1, PAQR7, ASPRV1, IGSF22, GFI1, SPATA12, TRAK2, RGS16, PCDHA8, MPDZ, ZNF610, PRKAR2B, NUP133, KRTAP23-1, GOLPH3L, RPRD1A, MCMBP, ZFR2, IDH1, ADCY9, SHLD2, IGF1, TACR2,
ZBTB49, PCP4, SLC1A2, RCOR2, RASGRP2, NFKBID, PIEZO2, LMF1, MYPOP, ARSA, SUPV3L1, ADAM8, CRACR2B, AFG1L, HOOK1, MAP7, ATN1, PDLIM4, LAMC1, FEZF1, GMIP, TRMT5, ZFY, ZNF594, DAD1,
FN1, MARS1, HAUS2, CCDC179, RSPH3, ALDH8A1, OVOL3, FAM237B, CFAP69, KDM4B, VSIG10L, ENTPD2, MPDU1, SHOC2, PRKCI, ATP6V1B1, MAP3K8, TRIAP1, TEX22, TOR3A, HSPE1, H2AC21, RTP4, CYB561A3, LGALS8,
MIMS1, CCT3, ALG11, PTCD2, PHF20, NUCLEOLIN, PM20D2, TMEM106B, PRR23E, HENMT1, UBE2U, CADM1, ANAPC1, CBLL1, TET1, HECTD3, OXTR, TMEM41B, POC5, DENND1C, SERPINH1, CTSF, NEK5, L3HYPDH, SNAI2,
IGFN1, TMED2, SLC25A53, KIF1C, CLN3, PAX5, YBEY, FAM24B, BTBD1, ANKAR, ATP1A2, STIM2, TDRD15, GATA6, FYB2, CS, SULF2, MCTP1, CLDN11, CLEC4M, ANXA7, CEBPZ, STS, GJA4, CD109,
RPS13, EMILIN2, SMG7, CARMIL1, CPAMD8, EDF1, SIT1, CDC26, TCF24, RHPN1, PHACTR2, SERHL2, TMEM169, RNF146, ACBD5, ZNF597, TCF15, SUPT3H, NCDN, LAMTOR2, TPPP3, RCHY1, MRPL36, FBXL14, DYNLT3,
CHMP2B, SUPT4H1, FAM133A, TRADD, KCTD12, ZNF175, AAMP, ZNF526, CYP2R1, ADAM29, USP47, NR2F2, CCN4, KRTAP10-2, ITGA6, KLC4, SH3GL1, GPHA2, DHDH, CFL2, IL27RA, ERCC4, SSU72, EHD4, KLHDC2,
SLC27A4, SPSB1, CD300A, PSMC5, NUP155, SLC24A5, PRR36, PCDHGA11, RFXANK, CA9, FKTN, OR2M4, LRRC7, TUBB8, ZNF589, SLC10A4, WNK3, GTF2A1L, ABHD11, PHTF1, SDF2L1, UBE2A, FBXL9P, PRPSAP1, HNF1A,
HEMK2, FAM131B, MTR, MCIDAS, ICA1, ALDH3B1, CLPS, OSBPL8, RPL29, MCAT, RNF128, BORCS7-ASMT, ADAMTSL4, ZNF541, ELP6, SLC39A12, SPRY2, TMPRSS13, EFEMP2, PEX14, DCTN6, SOX13, SPCS2, CRYBA2, HYCC2,
KRT19, CYP27B1, CDH6, LRRC8C, SCUBE1, NFATC4, PGAP1, DPYSL5, BRD4, PRPF39, TRIP4, NEK3, DUSP11, PPM1M, SUMF1, DSN1, CSK, KLF16, EXOSC1, PARP14, SLC26A2, ZBTB32, ADM, TRPV2, RTP2,
SDK1, TMEM252, VPS16, DDRGK1, RFK, MAP6D1, MAL, AUNIP, FAM187A, NEIL2, ARPC2, ZC3H15, LLGL1, RGS12, INAVA, CCR4, MYADML2, PDCD11, HOXB6, ZBTB4, TXK, TMEM18, B4GALT2, STAP2, SHLD1,
RAB40B, RAB3IP, MEPCE, FER, KNOP1, FN3KRP, GOLGA8A, THRAP3, UBN1, SOCS5, SP9, NOX5, SBF2, PRAC2, SEMA3D, CYCS, APOA5, TMED10, NFYB, USP6, CR2, PSME4, STYK1, CYP4B1, SH2D4A,
ITIH3, NSL1, VWA2, ZSCAN2, TIMM17A, MBD6, GPC5, STK11, DGKQ, FOSL1, GNG7, DCTN4, CNTLN, ATL1, SLC28A1, MEIG1, COMMD10, PIGX, KDM2A, OOEP, MYBPHL, UBE2D4, RNGTT, SEC13, KCNA1,
MTG2, LGALSL, SOWAHD, RPL7L1, TUBGCP3, RALB, RRH, PTRHD1, NLRX1, SNORC, CSPG5, CSTB, COL23A1, GATC, SEMA6B, MFSD6L, CDK11B, TFAP4, POMT2, CTH, DCP1B, PAX4, IRGQ, CTRB1, SAMD3,
CCDC174, CNTN4, USP25, ZNF761, GATA5, LLPH, OSBPL2, GINM1, NAA10, SIM1, DZIP1L, MYBPC2, CHRNG, TBCE, NIT1, SHISAL2A, ITPA, LINS1, METTL25B, HACL2, CLEC20A, ZNF837, NPEPL1, ASTL, ITGA9,
VSTM4, DISP2, RAPGEF5, ACCS, CPTP, SUGCT, CHD2, CBR3, GPR157, MACROH2A2, RIC8B, FBXO47, C3orf38, MIGA2, LGALS3, SLC35D2, CFAP43, MIS12, ZNF786, IFRD2, SFMBT2, GRIN3A, ABHD3, SPMIP5, IZUMO2,
TMEM212, RIPK3, DEFB123, RUFY4, YIF1A, CD58, SLC48A1, SLC35F2, IL18, LRRC53, TRAPPC10, DUSP18, ZNF197, TFAP2E, ELF4, BARX1, CYP4V2, KCNJ5, EMC1, TLE2, NAT9, RELN, ATXN1L, GNPNAT1, KCNJ3,
SORCS1, SOX18, NEUROG1, SBF1, ACO1, LIN7A, C6orf132, PSMG1, EFCC1, NR1D1, NCAM1, MYH7, FAABTP, MARVELD3, TSC22D1, ANKRD40, ELMOD1, NUDT2, NGEF, MPC1L, TRIP11, DCLRE1B, STEAP3, SLC52A3, GFOD2,
BMPR2, HOATZ, RTCA, BSG, METRN, NUDC, GPN2, GLRA2, CCDC51, ABCB10, LYSMD3, COA6, SOX12, ASDURF, C8orf88, PPP1R14C, GFRA1, NPPC, TAF11, IGLL1, IFITM3, MAP4K4, PTPA, LSR, ZNF333,
DRAXIN, HINT3, PRKACB, CNTNAP2, AKAP8, MLLT3, ZNF750, NINJ2, CUL7, NPNT, PLD6, METAP1D, GAPVD1, TEN1, ZNF574, LOC402624, MICAL3, LCMT1, TTC13, HOXC12, APOC3, RHBDF2, AURKA, NELL1, ZNF93,
TMEM107, IFT122, TNP2, EXOC6B, CIT, NKX3-1, C2orf81, DENND4C, ZPBP2, CRTAC1, GLI2, PAICS, LTF, ZNF536, PDE6B, GNL2, ATP5PB, RAPGEFL1, DPCD, WDR19, ZNF341, TMEM109, CENPQ, B3GNT9, CHCHD5,
MAD2L2, CENPI, ATG4C, ACTR3, CMTM8, HNRNPA2B1, ZNF207, ABCA1, UCN3, ZNF366, GIT1, PPP5C, PSAT1, KHSRP, PRKAA1, ASNS, ADGRA3, PEG3, PARVA, CORO2B, KIDINS220, ISCA2, LYPD5, TLX3, ZNF215,
C1QTNF12, MMP21, SPINK2, PI4K2B, HLX, VPS37D, PJVK, TMEM200C, CALHM3, SLAIN2, PPP1R14A, PAGR1, PROX2, KPNA7, SELENON, DNAJB11, S100A8, TPM2, PALD1, KCTD15, COPZ2, FLT3LG, MOSPD3, CPNE6, ZNF558,
SERINC4, MYF5, SLFN5, RNFT1, ZNF506, TPTE, PRICKLE4, HCN2, GNPTAB, COL16A1, TMEM248, YJU2B, MRPS31, MARCHF2, DNASE1L1, NBPF19, OXT, NDUFS8, MLXIPL, IGKV6D-41, SPMIP1, TSNAX, BID, DDX4, GSAP,
TADA2B, ING4, XRCC3, DRD1, KRTAP10-8, DLX1, CRABP2, RWDD4, C22orf39, MTA2, NOL6, GAL3ST2, DRICH1, TMC5, DDIT4L, SLC16A14, SIAH2, MFHAS1, APOC2, STAM, TMEM82, RGS10, PORCN, MB21D2, FANCC,
APLP2, APRT, UBA52, LRRC4C, BHLHA15, OLFM4, PKNOX2, TAFAZZIN, MYCL, EVPL, PARP9, SPTSSB, DAND5, C7orf25, ADAD2, TRAV4, CYP20A1, CTNS, CRYBB1, ACOT13, HK2, SNRPD3, ALMS1, ADAMTS19, MPHOSPH8,
CIMAP2, CRYBA1, PRLH, CFAP157, CRKL, TEX54, HID1, UBE2L6, OSER1, PNMA1, UQCC2, OVOL1, STAP1, CNGA4, SAT2, THEMIS2, ANGEL2, ARIH1, TMEM114, GABBR2, ANAPC10, TNFRSF10A, WDHD1, SLC18A2, APOBR,
PER3, DCP1A, UBA7, ZNF26, C9orf50, MPV17L2, ZNF460, IFT25, FGF19, DAGLB, KDM1B, GTF2F2, TAOK3, HTR1A, ELMO2, PRR19, SPMIP2, CACNA1G, SF3B5, HS3ST2, TRGV9, TXNRD2, ITPRIPL1, PCDHGA6, PNMA8C,
ZPR1, TENT5B, TMEM119, ZDHHC23, H2BC15, SRI, FAM53C, GPATCH3, RNF214, MBNL3, TRAV10, GPC6, GADD45GIP1, GPR78, SYNE4, PRSS22, SNX30, TSC22D4, ZNF284, PEX13, TEAD1, NOB1, DCD, ARMC6, PLK3,
SNRPG, ITGA2, NLRC3, SPCS1, EPHA4, ZCCHC3, ARIH2, RAP1GAP2, RWDD2B, IP6K1, CAMTA2, ARHGAP31, ICA1L, FLRT2, PHOSPHO1, PRKCSH, ANKS6, PITPNM2, PELI2, RYK, REV3L, ANKRD45, MKX, HNRNPD, ZFYVE1,
PLAAT2, CCDC63, SPRYD7, AAGAB, GTF2A2, CACTIN, ARHGAP45, DUSP2, DYSF, ATG5, IGFL1, SDF4, CUL4A, DYNC2I1, SCRT1, KYNU, SMPD1, PLXNA3, VMO1, ADAMTS4, DOT1L, SERF2, CAPZA1, ZC4H2, FAM110B,
NHLRC3, PDZRN3, PNPLA8, AP2A1, HS3ST3B1, ZSWIM9, JOSD2, TCEANC2, ZNF79, RAMP3, DPAGT1, ZNF320, FADS1, COPB2, TTC6, BOLA3, DUSP23, HES1, ZNF438, EMP1, MAP1LC3C, MLST8, RAB2A, CLINT1, NEDD4,
RNF114, SLC2A7, ZNF20, RHBDL2, FOXI2, NPTX2, ERO1B, SNRNP48, ARHGAP12, CDH20, STRIP1, ADRB1, ARNT, COXFA4L2, PPIH, ZC2HC1C, SACK1B, NFE2, ZNF688, RAB11FIP5, KDM5D, NCAN, ZC3H12D, TRIM44, DHX58,
ACTA1, LIF, AEBP1, RIMOC1, RPL12, CPLX1, CDV3, QSOX1, SAXO6, PCDH7, ZNF629, JAK3, SCN5A, PHF20L1, EME2, TMEM272, IL17RE, ATP11B, KAT14, CCDC169, SAR1B, SREBF1, USP34, IFNLR1, EFNB2,
DNAJC5, PPP4C, KHDC3L, MAP3K13, HS3ST4, IGLV3-25, NBEAL1, DLST, SARDH, CLDN6, TTC16, ILF3, NIPAL4, IRF2BPL, APIP, SRRM4, XRCC2, ZMYM2, SMARCC2, MSMP, CSAD, TOMM5, MTURN, DKK4, FBXW9,
IL7R, RNF175, CCDC159, DTD1, NECAB2, ZFYVE28, ADK, NLK, RNMT, FAM241B, MEIOC, NFE2L1, HTATSF1, SYPL2, CLDN34, AR, SFR1, WFIKKN2, KRT36, AGAP3, FAM168B, POLR3GL, MTFMT, MOCS2, SLC22A31,
SHMT1, RELL2, ST3GAL1, REPS2, TGFBR3, TMA16, BRME1, EFCAB6, IFFO1, PCP4L1, LYN, PTAFR, LAD1, BBX, CHTF18, FOXA2, TRPC1, FNDC4, UNC45B, E2F4, CEP192, CES3, MED6, SSPOP, MLLT10,
C2CD5, ENTHD1, REEP3, ARPIN-AP3S2, GOT2, HSPA14, ADRB3, CKLF, TRA2B, NDNF, IFI35, CHI3L1, VDAC1, NDST1, NOXA1, CENPV, KBTBD7, KIAA0319, TNFRSF1A, KANK4, BTBD16, HSD17B2, HPSE, DACT3, CYYR1,
S100A10, GCAT, PLB1, CNMD, TSNAXIP1, CFAP206, TMED5, SYCP2L, GDPD5, WNT5B, LINC02881, STIMATE, EMSY, PTP4A1, MCEMP1, IBTK, ECT2, ESPN, SMC1A, PTGER1, URGCP, MCC, TIGD1, CCNK, FAM167A,
ALCAM, NPTX1, LITAF, BARD1, SPIN3, BAK1, MRPS25, RAB3A, CEBPG, CREBRF, TRAJ6, CMKLR1, ANXA2R, SFXN4, GRIN2D, TOMM40L, LYSMD2, TSEN54, P2RY2, RHOBTB3, SNAPC2, ZNF547, MEA1, BHMT, IFT70A,
TRAV17, IRAG1, SYT14, GID8, DCDC2C, PGAM5, COG6, DDX31, CCNA2, WDR55, VAX1, CLIC3, PIWIL2, DDX21, COQ10A, RDX, DGKZ, SREBF2, PON3, RSU1, TP73, SORD, ASAP3, LTO1, RAB23,
ABCD2, TES, MLC1, LRATD1, ARHGAP32, PHACTR3, MOSPD1, PLPP6, TBC1D2B, C1QTNF9B, PHF3, S100A14, TPRN, TM2D1, GIPC2, HP1BP3, CLDN9, CXADR, VMA12, GIMAP1-GIMAP5, RYBP, LCN8, GGT6, LRP5L, PDE1C,
EYA3, DLK1, ALS2CL, LTBP2, ERP29, TSLIG3A, TJAP1, STX10, SLC29A2, CALR3, NPAS4, RWDD2A, VSIG10L2, MDGA1, EPHA3, KLHDC4, IQGAP1, DNMT3A, HMGN2, MAP2K5, PAPLN, PLA2G2C, HERC1, CTXN1, PPP1R12A,
PIF1, PRDM6, CTNNAL1, BLOC1S1, CNP, CYP4F8, EMC2, HMBOX1, RBSN, ARL6IP6, METTL22, CCN5, CPXM2, PCDHGA1, PTAR1, HES6, AGT, TBC1D5, RBMX, MED14, ZDHHC13, PTPRO, S100A1, GAREM1, ANKZF1,
ATP5MG, COG8, ADAMTS5, SGTA, LYPLA2, SENP7, FKBP14, COL4A1, BTBD17, WNT11, CLU, RPL22, CR1L, SMAD4, BPIFB1, SLC39A5, THOC2, ITM2A, DERL2, PCSK2, IRX6, MPLKIP, CTSA, HAGH, ZNF354A,
CARHSP1, SLC47A1, SFTPB, EPHA10, POLR3E, PPP1R17, CCN1, ZDHHC17, TRIM66, ZNF653, LIMK1, ELP1, RITA1, EXTL2, RADIL, MRPL11, GCHFR, COX7A1, MAST4, MAP3K6, ICAM1, SPPL2B, RHOU, NALF2, ZNF639,
LDAF1, FAM13C, ITM2B, POP7, RIIAD1, PROZ, TEC, ARL2BP, CA2, MZB1, BCL11A, TBC1D25, METTL26, MCPH1, RAP2B, NEIL3, AGTPBP1, PNN, OAS3, DCTN1, AK1, IFT27, NOTCH1, PEX3, BCL2,
PTH2, LARS2, PHB1, DSE, TTLL12, ANO9, MYL12A, COX10, RPL8, TBC1D31, MTX1, PENK, ZNF2, CCDC87, RBM20, BNIP2, CRIP1, PDLIM7, RNF144B, SSR3, FYCO1, SMOX, WASL, CPXM1, JAGN1,
PDIA4, CHTF8, CFAP20DC, PRICKLE2, CSF2RB, DUSP9, CNN3, TMEM60, SYTL1, TDRD5, ZDBF2, NPIPB2, POPDC3, SLC8B1, PDGFB, GDPGP1, FAM218A, STMND1, LIAT1, WBP1L, DHFR2, CKAP2L, CYP1A1, KLK5, IRX1,
IER3IP1, LINC03042, BPTF, ACAA1, CKAP5, FZD10, RRBP1, CD300C, HYPK, PCM1, DCAF1, SCGB3A1, TMOD4, CRLS1, BEST4, FAM174C, ZNF548, SEPTIN4, ABCD3, MCM5, RALGAPA1, SEZ6L, FAIM2, PSME3, KCNG1,
WDR73, WDFY4, INTS7, CLMP, DHX35, AZIN1, GSS, MCUR1, TOMM22, IGDCC3, KRT9, ARMC10, IL6ST, SLC1A6, ARHGAP1, HYI, E2F6, ASPH, STRA6, RRS1, TMEM256, RP9, HSP90B1, ARRB2, AKAP7,
HNMT, CEP170B, SLC36A2, DDX47, TENT2, SLC41A1, ETFDH, C4orf50, ZNF385C, LARGE1, HIGD1A, CLTCL1, PIMREG, ERG28, PCLO, BCCIP, PRXL2A, CCL24, PRCD, VPS13B, UBXN7, ZNF678, RBM8A, PIERCE1, MTO1,
CHAC1, NRIP2, AP3M1, NDST3, AHCY, MOB3B, NUCKS1, MPZL3, FAM110A, N4BP2L1, KISS1, ALDH9A1, PNPLA3, MAST1, F11R, CPED1, ACO2, LIG4, FRYL, CD320, FZD5, WNT4, HOMEZ, PAFAH1B2, TUBB4B,
APOBEC3B, SLC25A22, SHB, HACD2, PCDHGA5, CX3CR1, TPD52, HINFP, NPAS3, NARF, ZNF302, DCBLD2, IRF5, CAAP1, SUSD6, LCE3A, FTSJ1, TRIO, MRPL12, P3H3, PALS1, RNF152, AKR1D1, EIF3A, ACTN3,
ZNF268, PODXL2, SGTB, SLC39A2, FAM89B, PIP4K2C, PTGES2, NAP1L5, ITPR2, DYRK3, ANKRD39, AMT, SRFBP1, EEF1A2, F13A1, TDG, TFDP2, H1-2, MIS18BP1, DLD, CD9, UPP1, OGFOD2, MPZ, KIF5A,
ELAVL1, NOXRED1, CFAP58, FAM120C, RPL41, TMEM266, ADRA2A, BCL2L12, LSM5, RPS7, OTOG, ZBTB35, BORCS7, GMNN, FARP1, LRIG3, KY, DKK1, ELF5, RERE, TRIM37, RUFY1, ADAM17, KIAA1671, MTOR,
NEK4, RASAL3, TRMT61B, C1orf35, SEC61A1, RNF34, TBC1D10B, MIS18A, KCNJ4, ZNF788P, TMEM204, GPR26, MTF1, SCNN1D, OR51D1, LMTK2, ASNSD1, AKAP1, SLC30A4, APOL1, KLHL30, BPIFA3, SPRR3, NMRK1, TRIM61,
GANC, VPS37A, KCNF1, KLF15, NRROS, ERRFI1, ZBTB2, GDAP1L1, UFL1, MYL10, HECTD4, CBLN1, HNRNPAB, PTH2R, BRMS1L, SH2B2, LRRC58, CTTNBP2NL, TAPBPL, NT5C, NRN1L, LGI4, ZNF518B, PGLYRP3, CHST9,
PLOD1, SMARCAL1, DOCK1, U2SURP, TMT1B, PARD6G, TMCO6, CLCF1, P2RY1, SWAP70, SCRN3, TMEM235, MCHR1, KCTD10, ABI3, UNC119B, B3GLCT, SV2B, HVCN1, BST2, HELZ, GSC, UBE2QL1, DSG2, MRPL33,
ZFX, ZNF823, KCNH7, KTN1, GTF3C2, CLSTN3, ELAPOR1, RASGRF2, NFKBIA, ERFE, ITPKA, PGBD2, MAGT1, C16orf54, FOXB2, SMYD5, LGR4, HARS2, NSMF, SH3GLB2, ANKHD1, TAF10, WDR77, KIAA1755, GALNTL5,
NCAM2, BMP6, MED21, DOK6, PDF, RNASET2, TGM5, SUSD1, FAS, ZNF516, SLC6A11, WDFY2, PPP1R3C, ANKRD33B, RPS25, YOD1, EXO5, EXO1, APMAP, FLYWCH2, FANCB, KCNK12, PLEKHA8, INPP1, MYOCD,
PRKAG2, SIK3, RBPJ, EAF2, DNAAF2, KCNJ2, SGMS1, FPGS, GET1, TUSC1, UNC5CL, ZNF787, PTPN13, SWSAP1, IFNB1, PKIA, CCL27, C12orf56, NID2, AGPAT2, SPACA1, CDKN2C, LAGE3, ADA, PPP2R5B,
B4GALNT1, LRR1, PCDH9, POR, HOXA11, RICTOR, PDZD7, YIPF3, ZNF593, GREP1, SLC25A16, DPH3, PRR15L, FASTKD1, DBT, REXO5, CCDC38, RPL24, UROS, DYNC1H1, DNAJC30, ST20, TBL3, USP2, MXRA8,
WBP1, FAM181B, CLCNKA, GTPBP4, SLC44A3, ZNF554, PKD2L1, PPIL4, C2orf72, PMP22, NEUROD4, CACYBP, MICOS10-NBL1, FAF1, ERGIC3, C7, IDH3A, CCDC88B, ETHE1, STC2, EFHB, ACAP2, IKZF5, SLC8A3, FAM174B,
COX7B, PEX5L, CERS6, ETS2, PHKG1, GOLGA3, GABRB2, CYFIP2, RAB11B, TFCP2, ZNF469, PSMG4, DNER, SPICE1, EVC, ATP5MK, SMARCAD1, ITGAE, PDHB, ADCYAP1, ZNF510, GRIK4, VCPKMT, ZNF683, NEO1,
IL25, MAD1L1, RAB28, GSTM4, PLXNB3, RAB40C, KRABD2, HMGCS2, OSBPL6, BRD10, INCA1, STAB1, AAAS, TMEM151A, ZFP62, SMARCA5, KCNJ5-AS1, AHNAK, ZBED8L, PDE8A, DMRTC2, PRR35, TRANK1, RABEP2, BARHL1,
ECE1, NAT10, EDN2, ANKLE1, PROCR, STAC3, HEY1, RPL37, ARL2-SNX15, PCK2, MUTYH, SPOP, INTS5, CCDC190, MDS2, CCDC17, TTC7A, ZNF766, NSUN7, SDHA, SGPP1, PRIM2, TLCD3A, TGFB3, DBNDD2,
ATG4D, ZNF14, TRAK1, CPA6, ZNF236, LOX, HOXB2, NAPSA, MATN2, FLNA, CCT8, SCFD1, FBN1, CPSF7, PLCH1, GCA, STIM1, ATF1, SND1, ARHGEF16, PIGBOS1, ARRDC3, GPR150, NOTCH3, CFAP20,
NDUFAF8, RAD9B, LCLAT1, ZBTB40, TRIM5, LINC02694, WNK4, IGFBP6, TRAPPC1, PPRC1, CEP250, CHRNA6, OR4B1, LIG3, EEPD1, NSUN3, TBX1, LRRN4, CDK8, POLR2L, RPS6, UBXN11, CNOT4, NDRG2, CFAP300,
RAC3, VEGFC, PKP3, CISD2, CXCL3, KIF1B, ORAI3, CRACD, CLSTN2, COL4A3, GSTA1, ARL6IP1, ZFAT, SECISBP2L, NOP10, GOLGA4, ASPNAT, ZDHHC16, WDR45, LZTS2, KCNA3, GPRC5A, TJP3, SSTR5, KRT72,
CITED1, FOXD2, LSM1, PDAP1, UPK1B, REPS1, LGALS4, CRYGN, EGLN2, FAHD1, C3orf18, RNF139, DVL1, SKA2, UBXN4, RELT, DTD2, PAK4, PGBD5, BMP8B, MRPL55, GOSR2, MT1F, KDM3B, FRAT1,
ANO5, C12orf60, FNTB, TMEM231, KRABD4, VASP, UBR2, CC2D1B, PRRG4, PIGU, GNB1, CSF1R, RTBDN, PYROXD2, HBM, IRAK2, PRDX5, TLE1, TIAL1, UPK3A, MORN2, ARL8B, RTCB, AKR7A2, DENND2A,
GFY, INTU, PPIP5K2, NPC1L1, HDGF, AANAT, FAR1, ZNF276, RIMS2, UGDH, R3HDM2, UGT1A5, REL, MSANTD3, RAD23A, SELL, NOC4L, RNF14, DAAM1, LRTM2, ARMS2, LRRC36, GNA14, TMEM208, C11orf65,
ST8SIA4, NKX2-1, NFATC2, NEUROD2, RSBN1, ATRIP, AZIN2, CCDC117, SNX31, MARK2, SIRT5, MMAB, PELI3, R3HDM4, SLC25A11, AASS, KRTAP6-2, STK31, ACOT4, ATP5MJ, REEP5, DGKI, TEX19, FSAF1, NHERF4,
SEC22C, POMK, ATG3, NEGR1, AIDA, WSCD2, IGLV9-49, ACADM, SNCB, SLITRK6, GSC2, NDUFA8, YARS2, POLR1D, MTERF2, PAXX, SACK1F, FBXO11, SLC39A13, SULT2B1, SLC25A2, CDK5R1, CETN2, CEP68, DPP7,
DIDO1, CAGE1, TSC22D3, DPH6, CPLX2, CCDC85A, DEK, BOC, ATP8A2, EIF1AD, BLMH, ZBTB10, SLC4A9, KDELR1, USP8, CFDP1, EIF4B, ADAMTSL3, AK7, HACE1, MICAL2, SLC5A6, BMP8A, ACSF3, DTYMK,
RPL22L1, SNRPA, ADARB1, HAO2, VAT1, CNIH4, PHKG2, PBOV1, GP1BB, GLUD1, MDH1, ISYNA1, A2ML1, UBA1, THOC5, C12orf57, CEBPB, USPL1, TBC1D2, VRK1, EVA1A, TREML2, ZNF565, COPRS, RAB3IL1,
AREL1, POU3F1, INKA2, ISM2, AGMO, USP21, RBBP8NL, KIAA1958, AMER2, LAS1L, RAD21, CABP7, NNMT, MAFB, MCAM, MISP, POLR2A, FAM194C, FOXP2, SPEN, SIRT3, CDK2AP1, POLE3, MMP14, BPIFA2,
INAFM1, POLN, SYT10, GRAMD1B, PRKG2, USP5, NDUFS2, ALG1, SAMTOR, ZNF821, UBL4B, TDRKH, ZNF496, KCND1, NOTUM, IVNS1ABP, AFDN, GLYCTK, PPM1G, TNFAIP1, ADAM10, SLC35F4, FAM53B, VCF1, PRKCA,
FAM167B, ZNF74, KPNA1, CTDNEP1, ALOX12B, GADL1, GEMIN8, FAM228A, STYXL2, TRNT1, CMYA5, PRAP1, DNAJA2, EDC3, IRAK1, GABRG1, RAF1, CCDC30, ESD, NUP85, FAM219A, UQCRC2, EGFLAM, CD300LD, BLACE,
HPCA, COL7A1, TCAP, PHAX, ARMH1, PLEKHM3, DDAH1, CYP4F22, MECP2, LMX1A, SSB, B4GALT7, PLA2G2E, LBH, RYR2, DLEU1, AARSD1, BMP3, GALNT17, SETD4, DPPA5, CCDC170, RBP1, NDUFA12, KIF16B,
MRPS26, CERCAM, DCAF8, MRPL13, NOVA1, DUSP13B, USP12, DNAAF10, PCDHB12, TMEM121, RUFY3, TANC1, C9orf78, KCNG4, TOX3, ZNF135, KLK10, TSPAN2, CEBPZOS, EOLA2, ITGA1, HIPK2, KLF3, PDE8B, TRAPPC4,
EFNA2, FARS2, CNNM1, CEACAM18, HADH, MAGEF1, MACO1, D2HGDH, ANO7, ZNF670-ZNF695, MBD1, MTREX, EPHA1, CCDC177, TMEM138, HEXB, CACNG5, KDM1A, THRA, PIANP, MRGPRX4, HUNK, UBQLNL, HMGN1, EFR3B,
MYG1, HRCT1, MTFR1, L1CAM, ADAMTS6, HS6ST3, RAB38, SELENOO, EIF5, GSE1, CCDC42, FAXC, RABEPK, KLHL38, CRAMP1, TXNDC17, ATG2A, ST6GALNAC2, ZNF737, IRAK4, KBTBD13, ALYREF, ITFG2, MYL9, ICMT,
OR10S1, SGPL1, ACSL1, GPR158, ZNF143, ZNF727, TEAD3, SMS, ACTN4, RGS14, LGALS7, CCNI, PHC1, TMEM151B, SLC25A40, ESRP2, DOLPP1, STXBP5, ANXA9, SS18L1, USP40, ATP6V0B, SF3B4, CYP3A43, ACTL10,
FNIP1, GOLGA7B, RASA1, OR10H1, MAT1A, PROK1, CASP3, WDR37, TIMM21, RPUSD1, DIRAS3, TOP2A, OXSR1, SSUH2, EPS8L3, KLF1, GRPR, COL11A1, PRSS45P, ARID3A, FANCD2OS, NUDT14, TRIM2, SEC11C, NRK,
XRRA1, ITGB3BP, NCAPH, TRAF3IP2, LARP4B, NPRL2, DCTN3, STAT3, DNAAF1, ATXN7, DCAF5, IL1RAPL2, PLSCR1, RNF44, MIXL1, TRIM50, COL20A1, WEE1, GNG13, FAM78A, CABP4, TNFRSF11A, CNBP, LUZP2, GRB7,
MIR1915HG, MYOC, IGBP1, GNG11, CHP2, DPY19L1, LFNG, CCDC71L, PCCA, SLC38A11, DIRAS1, TIGD7, DHRS13, CEMP1, FKRP, PUS3, PARP6, COA3, CLN6, TSPO2, TEX2, BAZ1B, FAM3C, CD63, SOAT2
